Gene set: glycoprotein 6-alpha-L-fucosyltransferase activity
Species: Homo sapiens
Database: Harmonizome dataset GO Molecular Function Annotations 2023
Description: Catalysis of the reaction: N(4)-{N-acetyl-beta-D-glucosaminyl-(1->2)-alpha-D-mannosyl-(1->3)-[N-acetyl-beta-D-glucosaminyl-(1->2)-alpha-D-mannosyl-(1->6)]-beta-D-mannosyl-(1->4)-N-acetyl-beta-D-glucosaminyl-(1->4)-N-acetyl-beta-D-glucosaminyl}-L-asparagine + GDP-L-fucose = N(4)-{N-acetyl-beta-D-glucosaminyl-(1->2)-alpha-D-mannosyl-(1->3)-[N-acetyl-beta-D-glucosaminyl-(1->2)-alpha-D-mannosyl-(1->6)]-beta-D-mannosyl-(1->4)-N-acetyl-beta-D-glucosaminyl-(1->4)-[alpha-L-fucosyl-(1->6)]-N-acetyl-beta-D-glucosaminyl}asparagine + GDP + H(+). (Gene Ontology, GO_0008424)
Link: http://amigo.geneontology.org/amigo/term/GO:0008424
Set type: molecular function
Association: gene-molecular function associations from curated gene annotations
Measurement: association by literature curation

Genes (1):
- FUT8 (fucosyltransferase 8)
